Transcription factor: CUX2 (cut like homeobox 2)
Species: Homo sapiens
Database: ChEA3 tissue library, heart
Content: genes co-expressed with the factor in samples of this tissue

Co-expressed genes (300):
ADAMTS7P3, SPATA33, BSN, SLC6A20, OPRK1, CYP27C1, RP11-713H12.2, DNALI1, TESK2, ESPNL, GP1BA, FAM186B, TRPV3, MIA2, WDR87, ZNF239, GLRA4, AMER2, COL6A5, FKBP1C, MCHR1, KRT8P37, FEN1P1, DBX1, RP11-359P18.7,
OR5M7P, OR2T3, RP11-146F11.3, GOLM2P1, RP11-209D20.2, SLC25A1P1, RP11-510M2.4, KRT8P21, SYCN, OR10G9, KRT8P34, RP4-673D20.3, GPR32, MARK2P17, OR2T34, AC009120.8, KRT8P13, VN1R64P, HDGFL1, MUCL1, DRC1, RP11-482L11.1, AC018442.1, FAM170A, KRT83,
CYP4F22, RP11-578F21.4, RPL23AP75, KRT8P42, NMUR2, TRPM8, KRT8P50, WNT4, HSPA8P5, GPR88, PACC1, SH2D4B, CALHM4, CCHCR1, NWD1, RGSL1, RP11-334L9.1, FAM227B, SLC7A4, CTNNA2, RGL4, OSM, PTPN6, DPY19L2P3, BANK1,
MLLT3, SORCS2, HOXA11, SLC13A3, ELMOD1, CHRNB2, RPSAP52, TAGAP, ADAMTS17, RBP5, F2, HTN1, SEC14L4, RTN4RL2, FPR2, ZNF177, CEP128, SLAMF6, SLC14A2, TLCD3B, SLC10A6, TTLL11, QTRT2, TTLL10, DHRS2,
FOXD1, PABPC5, TMEM218, C7orf25, NFKBID, SLC35D4, ZNF596, STPG1, ABHD1, ZNF350, SNX20, PPP1R1B, NCR3LG1, LRAT, GMEB2, GLB1L3, LBX2, SLC35E2A, KXD1, NECTIN3, ZNF112, STK31, RSKR, PTPRN2, ZNF584,
NIF3L1, APBA1, RPH3AL, MED19, LEO1, FIGNL2, TMEM200C, GRID2, OLA1P3, SLC25A38, EPHB6, SLC11A2, ZNF513, SYK, IDH3B, HOMER2, WDFY4, APLF, NACAD, ALOX5AP, MRPS5, EVC2, OSBP2, H4C1, SALL4P5,
BIN2, CHST14, SPAG16, TRAPPC4, LRRC8C, CYP4F29P, ZMIZ2, WDR72, SLC25A25, ELFN1, THSD1, STX11, CPT1C, ZNF414, KBTBD6, KRT8P46, GTPBP1, UVRAG, MAPK13, RIC3, CLEC16A, MC1R, PANK2, EDC4, PRKCD,
CRLF3, AGPAT3, KLHL29, DIP2A, CSK, PLPP2, INTS7, CFI, MYBL1, TARBP2, CC2D2A, TRAF4, WRNIP1, AC087499.5, ADGRA3, CYP17A1, NANOG, CACTIN, PKD1P6, NFATC1, HERC2P9, SNW1, RPGR, ERCC6, RNF19B,
SMAD7, ALG1L1P, RSAD2, MOB2, FAR2P1, CDR2, FKBP1A, IFIT2, KIF3C, MEN1, DAPK3, GTF2E2, GABBR2, PLCB2, WFDC1, CCDC82, PRDM5, STAG3L2, NPTXR, EEF1E1, ZBTB46, NUP54, PCGF1, TBCK, LGI4,
KAT7, RASEF, MTF1, AFTPH, WRAP53, ADGRF1, RP11-5P22.1, RGS2, SCNM1, KEAP1, PPIAP25, RAB3D, ZNF639, B4GALNT2, SLC9A6, STAB2, CARD14, NUP42, ROCK1P1, FHOD1, RIOX2, SNX14, FEN1, FAM184A, IKZF3,
NAB2, RAG2, IRX3, TRIM47, KATNBL1, STAMBP, CYP3A5, CAPN10, SAMD9, REXO1L6P, TMUB1, GOLGA6L4, TAP2, GREB1, ACSM2A, SCARA3, ACSM2B, C5AR1, RASSF2, ZDHHC18, HCLS1, ADH1A, MYD88, PXK, PRSS3,
AGBL4, SLC9A8, SEMA7A, TTC6, ZNF671, CIZ1, SLC6A9, GCOM1, MGST1, DTNA, OPN4, C15orf61, SCRN3, DYNC2I1, XAF1, DMWD, SETD5, RUBCN, GOLGA6C, KDM4A, DNAJC1, PRSS22, PTPRC, LAMC2, COL4A6
